Phenotype: increased tumor necrosis factor secretion
Species: Mus musculus
Database: Mouse Genome Informatics, Mammalian Phenotype annotations of single-gene genotypes
Description: increase in the production or release of a serum glycoprotein produced by activated macrophages and NK cells and involved in initiating local inflammatory responses, particularly by its action on the endothelium of local blood vessels; its actions result in increased vascular permeability and induction of expression of adhesion molecules on the endothelium
Identifier: MP:0008560
Synonyms: increased cachectin secretion; increased TNF secretion; increased TNFA secretion; increased tumor necrosis factor alpha secretion; increased tumour necrosis factor alpha secretion; increased tumour necrosis factor secretion
Parent terms: is a abnormal tumor necrosis factor secretion

Genes whose perturbation gives this phenotype (118):
- 1700016L21Rik (RIKEN cDNA 1700016L21 gene): 1700016L21Rik<Tg(Itgax-HBEGF/EGFP)57Lan>/0 PMID:17911589
- Adora2b (adenosine A2b receptor): Adora2b<tm1.1Msit>/Adora2b<tm1.1Msit> PMID:21242513
- Adrb2 (adrenergic receptor, beta 2): Adrb2<tm1Bkk>/Adrb2<tm1Bkk> PMID:23894672
- Aim2 (absent in melanoma 2): Aim2<tm1.1Vmd>/Aim2<tm1.1Vmd> PMID:20457908
- Aire (autoimmune regulator): Aire<tm1Ptsn>/Aire<tm1Ptsn> PMID:21182094
- Apoe (apolipoprotein E): Apoe<tm3(APOE*4)Mae>/Apoe<tm3(APOE*4)Mae> PMID:14507923
- Arhgap17 (Rho GTPase activating protein 17): Arhgap17<Gt(RRN062)Byg>/Arhgap17<Gt(RRN062)Byg> PMID:27229483
- Arrb2 (arrestin, beta 2): Arrb2<tm1Rjl>/Arrb2<tm1Rjl> PMID:16378096
- Ash1l (ASH1 like histone lysine methyltransferase): Ash1l<Tn(pb-Act-RFP)1.AF0-180T25Zhu>/Ash1l<Tn(pb-Act-RFP)1.AF0-180T25Zhu> PMID:24012418
- B2m (beta-2 microglobulin): B2m<tm1Jae>/B2m<tm1Jae> PMID:9164958
- B3gnt2 (UDP-GlcNAc:betaGal beta-1,3-N-acetylglucosaminyltransferase 2): B3gnt2<Gt(OST237555)Lex>/B3gnt2<Gt(OST237555)Lex> PMID:17890318
- B3gnt6 (UDP-GlcNAc:betaGal beta-1,3-N-acetylglucosaminyltransferase 6): B3gnt6<tm1Lx>/B3gnt6<tm1Lx> PMID:17517967
- Bpifa1 (BPI fold containing family A, member 1): Bpifa1<m1Ingm>/Bpifa1<m1Ingm> PMID:23499554
- C1qtnf4 (C1q and tumor necrosis factor related protein 4): C1qtnf4<em1Smoc>/C1qtnf4<em1Smoc> PMID:33080044
- Cblb (Cbl proto-oncogene b): Cblb<tm1Wlan>/Cblb<tm1Wlan> PMID:17868870; Cblb<tm1Pngr>/Cblb<tm1Pngr> PMID:17868870
- Ccr1 (C-C motif chemokine receptor 1): Ccr1<tm1Cge>/Ccr1<tm1Cge> PMID:10587518; Ccr1<tm1Cge>/Ccr1<tm1Cge> PMID:15557190
- Ccr2 (C-C motif chemokine receptor 2): Ccr2<tm1Ifc>/Ccr2<tm1Ifc> PMID:10751350
- Ccr4 (C-C motif chemokine receptor 4): Ccr4<tm1Pwr>/Ccr4<tm1Pwr> PMID:12154006
- Cd200r1 (CD200 receptor 1): Cd200r1<tm1.1Rmgo>/Cd200r1<tm1.1Rmgo> PMID:17667818
- Cd274 (CD274 antigen): Cd274<tm1Lpc>/Cd274<tm1Lpc> PMID:20051242
- Cd300a (CD300A molecule): Cd300a<tm1Shib>/Cd300a<tm1Shib> PMID:22826299
- Cd44 (CD44 antigen): Cd44<tm1Mak>/Cd44<tm1Mak> PMID:19901064
- Clec12a (C-type lectin domain family 12, member a): Clec12a<tm1Jrld>/Clec12a<tm1Jrld> PMID:24631154
- Clec4d (C-type lectin domain family 4, member d): Clec4d<tm1.1Cfg>/Clec4d<tm1.1Cfg> PMID:23709686
- Clec4n (C-type lectin domain family 4, member n): Clec4n<tm1.2Mgne>/Clec4n<tm1.2Mgne> PMID:24343653
- Ddx46 (DEAD box helicase 46): Ddx46<em1Caox>/Ddx46<+> PMID:28846086
- Dmd (dystrophin, muscular dystrophy): Dmd<mdx>/Dmd<mdx> PMID:19451692; Dmd<mdx>/Y PMID:19451692
- Dpp3 (dipeptidylpeptidase 3): Dpp3<tm1d(EUCOMM)Hmgu>/Dpp3<tm1d(EUCOMM)Hmgu> PMID:31295380
- Dusp1 (dual specificity phosphatase 1): Dusp1<tm1Brv>/Dusp1<tm1Brv> PMID:16380512
- Dusp10 (dual specificity phosphatase 10): Dusp10<tm1Flv>/Dusp10<tm1Flv> PMID:15306813
- Dusp4 (dual specificity phosphatase 4): Dusp4<tm1Plev>/Dusp4<tm1Plev> PMID:21085614
- Ebf1 (early B cell factor 1): Ebf1<m2Btlr>/Ebf1<m2Btlr>
- Fam76b (family with sequence similarity 76, member B): Fam76b<Gt(IST14004H1)Tigm>/Fam76b<Gt(IST14004H1)Tigm> PMID:37643469
- Fos (Fos proto-oncogene, AP-1 transcription factor subunit): Fos<tm3.1Wag>/Fos<tm3.1Wag> PMID:21119595; Fos<tm4.1Wag>/Fos<tm4.1Wag> PMID:21119595; Fos<tm5.1Wag>/Fos<tm5.1Wag> PMID:21119595
- Fyn (Fyn proto-oncogene, Src family tyrosine kinase): Fyn<tm1Yik>/Fyn<tm1Yik> PMID:15902435
- Gfi1 (growth factor independent 1 transcription repressor): Gfi1<tm1Tmo>/Gfi1<tm1Tmo> PMID:11810106
- Gnai2 (G protein subunit alpha i2): Gnai2<tm1Lbi>/Gnai2<tm1Lbi> PMID:8613481; Gnai2<tm1Lbi>/Gnai2<tm1Lbi> PMID:15219458
- Gpr108 (G protein-coupled receptor 108): Gpr108<tm1.1Brs>/Gpr108<tm1.1Brs> PMID:30332431
- Gpr34 (G protein-coupled receptor 34): Gpr34<tm1.1Shbg>/Gpr34<tm1.1Shbg> PMID:21097509
- Grn (granulin): Grn<tm1.1Aidi>/Grn<tm1.1Aidi> PMID:20026663; Grn<tm1.1Far>/Grn<tm1.1Far> PMID:23041626
- Gstcd (glutathione S-transferase, C-terminal domain containing): Gstcd<tm1b(EUCOMM)Wtsi>/Gstcd<tm1b(EUCOMM)Wtsi> PMID:31513609
- Gstt2 (glutathione S-transferase, theta 2): Gstt2<em1Rmah>/Gstt2<em1Rmah> PMID:39201633
- Hif1a (hypoxia inducible factor 1, alpha subunit): Hif1a<tm1Kats>/Hif1a<tm1Kats> PMID:17015677
- Hsf1 (heat shock factor 1): Hsf1<tm1Ijb>/Hsf1<tm1Ijb> PMID:10545106
- Ido1 (indoleamine 2,3-dioxygenase 1): Ido1<tm1Alm>/Ido1<tm1Alm> PMID:24402311
- Ifnb1 (interferon beta 1, fibroblast): Ifnb1<tm1Tl>/Ifnb1<tm1Tl> PMID:12707359
- Ifngr1 (interferon gamma receptor 1): Ifngr1<tm1Agt>/Ifngr1<tm1Agt> PMID:8871615
- Il17b (interleukin 17B): Il17b<Gt(371C12)Cmhd>/Il17b<Gt(371C12)Cmhd> PMID:25888259
- Il19 (interleukin 19): Il19<tm2Vlcg>/Il19<tm2Vlcg> PMID:25794104
- Inpp5d (inositol polyphosphate-5-phosphatase D): Inpp5d<m4Btlr>/Inpp5d<m4Btlr>
- Irak3 (interleukin-1 receptor-associated kinase 3): Irak3<tm1Flv>/Irak3<tm1Flv> PMID:12150927
- Klrc1 (killer cell lectin-like receptor subfamily C, member 1): Klrc1<tm1Mmka>/Klrc1<tm1Mmka> PMID:25251060
- Lgals3 (lectin, galactose binding, soluble 3): Lgals3<tm1Poi>/Lgals3<tm1Poi> PMID:18202191
- Lgals3bp (lectin, galactoside-binding, soluble, 3 binding protein): Lgals3bp<tm1Megt>/Lgals3bp<tm1Megt> PMID:10077627
- Lpar2 (lysophosphatidic acid receptor 2): Lpar2<tm1Dgen>/Lpar2<tm1Dgen> PMID:22427635
- Map4k1 (mitogen-activated protein kinase kinase kinase kinase 1): Map4k1<tm1Ssaw>/Map4k1<tm1Ssaw> PMID:19414772
- Mertk (MER proto-oncogene tyrosine kinase): Mertk<tm1Gkm>/Mertk<tm1Gkm> PMID:10092806
- Mgat5 (mannoside acetylglucosaminyltransferase 5): Mgat5<tm1Jwd>/Mgat5<tm1Jwd> PMID:15585841
- Mir146 (microRNA 146): Mir146<tm1.1Bal>/Mir146<tm1.1Bal> PMID:21555486; Mir146<tm2.1Bal>/Mir146<tm2.1Bal> PMID:21555486
- Mir425 (microRNA 425): Mir425<em1Nju>/Mir425<+> PMID:31383850
- Mmp28 (matrix metallopeptidase 28 (epilysin)): Mmp28<tm1Mani>/Mmp28<tm1Mani> PMID:19265166
- Muc2 (mucin 2): Muc2<wnn>/Muc2<wnn> PMID:18318598; Muc2<eey>/Muc2<eey> PMID:18318598
- N4bp1 (NEDD4 binding protein 1): N4bp1<tm1.2Vmd>/N4bp1<tm1.2Vmd> PMID:32971525
- Nckap1l (NCK associated protein 1 like): Nckap1l<m1Iri>/Nckap1l<m1Iri> PMID:19015308
- Ncoa3 (nuclear receptor coactivator 3): Ncoa3<tm1Jxu>/Ncoa3<tm1Jxu> PMID:17349961
- Nfil3 (nuclear factor, interleukin 3, regulated): Nfil3<tm1Pbro>/Nfil3<tm1Pbro> PMID:24442434
- Nfkb2 (nuclear factor of kappa light polypeptide gene enhancer in B cells 2, p49/p100): Nfkb2<tm1Brv>/Nfkb2<tm1Brv> PMID:9314550
- Nlrc3 (NLR family, CARD domain containing 3): Nlrc3<tm1Bhk>/Nlrc3<tm1Bhk> PMID:22863753
- Nlrp1a (NLR family, pyrin domain containing 1A): Nlrp1a<m1Btlr>/Nlrp1a<m1Btlr>
- Nucb2 (nucleobindin 2): Nucb2<tm1.2Vdix>/Nucb2<tm1.2Vdix> PMID:30067966
- Pbk (PDZ binding kinase): Pbk<tm1Zgdo>/Pbk<tm1Zgdo> PMID:21715333
- Pik3cg (phosphatidylinositol-4,5-bisphosphate 3-kinase catalytic subunit gamma): Pik3cg<tm2Ehi>/Pik3cg<tm2Ehi> PMID:17720808
- Pomc (pro-opiomelanocortin-alpha): Pomc<tm1Low>/Pomc<tm1Low> PMID:12458044
- Prdx5 (peroxiredoxin 5): Prdx5<tm1.1(KOMP)Vlcg>/Prdx5<tm1.1(KOMP)Vlcg> PMID:30044981
- Prf1 (perforin 1 (pore forming protein)): Prf1<tm1Clrk>/Prf1<tm1Clrk> PMID:11559824
- Ptgs2 (prostaglandin-endoperoxide synthase 2): Ptgs2<tm1Unc>/Ptgs2<tm1Unc> PMID:12381531
- Ptpn2 (protein tyrosine phosphatase, non-receptor type 2): Ptpn2<tm1Mtr>/Ptpn2<tm1Mtr> PMID:14726372
- Pycard (PYD and CARD domain containing): Pycard<tm1Vmd>/Pycard<tm1Vmd> PMID:20457908
- Rabgef1 (RAB guanine nucleotide exchange factor (GEF) 1): Rabgef1<tm1Glli>/Rabgef1<tm1Glli> PMID:15235600; Rabgef1<tm2Glli>/Rabgef1<tm2Glli> PMID:15235600
- Rc3h2 (ring finger and CCCH-type zinc finger domains 2): Rc3h2<tm1.2Cgv>/Rc3h2<tm1.2Cgv> PMID:23583642
- Rhbdd1 (rhomboid domain containing 1): Rhbdd1<tm1.1Mfm>/Rhbdd1<tm1.1Mfm> PMID:38453906
- Rnf122 (ring finger protein 122): Rnf122<em1Caox>/Rnf122<em1Caox> PMID:27506794
- Rnf20 (ring finger protein 20): Rnf20<Gt(RRJ249)Byg>/Rnf20<+> PMID:26854224
- Serpinb1a (serine (or cysteine) peptidase inhibitor, clade B, member 1a): Serpinb1a<tm1.1Cben>/Serpinb1a<tm1.1Cben> PMID:17664292
- Sh3bp2 (SH3-domain binding protein 2): Sh3bp2<tm1.1Ics>/Sh3bp2<tm1.1Ics> PMID:25705883; Sh3bp2<tm1.1Ics>/Sh3bp2<+> PMID:25705883
- Sit1 (suppression inducing transmembrane adaptor 1): Sit1<tm1Lsmn>/Sit1<tm1Lsmn> PMID:16107703
- Slc37a2 (solute carrier family 37 (glycerol-3-phosphate transporter), member 2): Slc37a2<tm1Dgen>/Slc37a2<tm1Dgen> PMID:32428862
- Slc5a2 (solute carrier family 5 (sodium/glucose cotransporter), member 2): Slc5a2<m2Btlr>/Slc5a2<m2Btlr>
- Smcr8 (Smith-Magenis syndrome chromosome region, candidate 8 homolog (human)): Smcr8<em2Btlr>/Smcr8<em2Btlr> PMID:30442666; Smcr8<em1Btlr>/Smcr8<em1Btlr> PMID:30442666; Smcr8<m3Btlr>/Smcr8<m3Btlr> PMID:30442666; 2 more
- Socs2 (suppressor of cytokine signaling 2): Socs2<tm1Wehi>/Socs2<tm1Wehi> PMID:22562833
- Sod1 (superoxide dismutase 1, soluble): Sod1<tm1Leb>/Sod1<tm1Leb> PMID:25036096
- Sod3 (superoxide dismutase 3, extracellular): Sod3<tm1Mrkl>/Sod3<tm1Mrkl> PMID:15529385
- Sstr4 (somatostatin receptor 4): Sstr4<tm1Szo>/Sstr4<tm1Szo> PMID:19622729
- Stk17b (serine/threonine kinase 17b (apoptosis-inducing)): Stk17b<tm1Hed>/Stk17b<tm1Hed> PMID:15589167
- Stk38 (serine/threonine kinase 38): Stk38<tm1Xen>/Stk38<tm1Xen> PMID:25981615
- Stx11 (syntaxin 11): Stx11<tm1Bupa>/Stx11<tm1Bupa> PMID:23042080
- Syk (spleen tyrosine kinase): Syk<m1Btlr>/Syk<m1Btlr>
- Tank (TRAF family member-associated Nf-kappa B activator): Tank<tm1Aki>/Tank<tm1Aki> PMID:19668221
- Tax1bp1 (Tax1 (human T cell leukemia virus type I) binding protein 1): Tax1bp1<tm1Ktj>/Tax1bp1<tm1Ktj> PMID:18239685
- Tbk1 (TANK-binding kinase 1): Tbk1<tm1.1Lex>/Tbk1<tm1.1Lex> PMID:20651301
- Timd2 (T cell immunoglobulin and mucin domain containing 2): Timd2<tm1(GAL4)Pdre>/Timd2<tm1(GAL4)Pdre> PMID:16982865
- Timd4 (T cell immunoglobulin and mucin domain containing 4): Timd4<tm1Wouy>/Timd4<tm1Wouy> PMID:20421466
- Timp3 (tissue inhibitor of metalloproteinase 3): Timp3<tm1Rkho>/Timp3<tm1Rkho> PMID:15322543
- Tmem106a (transmembrane protein 106A): Tmem106a<em1Cheyy>/Tmem106a<em1Cheyy> PMID:33006758
- Tnf (tumor necrosis factor): Tnf<tm1Gkl>/Tnf<tm2Gkl> PMID:10204494; Tnf<tm2Gkl>/Tnf<+> PMID:29618659; Tnf<tm2Gkl>/Tnf<+> PMID:18854186
- Tnfaip8l2 (tumor necrosis factor, alpha-induced protein 8-like 2): Tnfaip8l2<tm1Yhcn>/Tnfaip8l2<tm1Yhcn> PMID:18455983
- Tnfrsf10b (tumor necrosis factor receptor superfamily, member 10b): Tnfrsf10b<tm1Wnt>/Tnfrsf10b<tm1Wnt> PMID:15589175
- Tnip1 (TNFAIP3 interacting protein 1): Tnip1<tm1.1Pcoh>/Tnip1<tm1.1Pcoh> PMID:21606507
- Trafd1 (TRAF type zinc finger domain containing 1): Trafd1<tm1Ayos>/Trafd1<tm1Ayos> PMID:18849341
- Treml1 (triggering receptor expressed on myeloid cells-like 1): Treml1<tm1Mcvic>/Treml1<tm1Mcvic> PMID:19436112
- Trim27 (tripartite motif-containing 27): Trim27<Gt(345D11)Cmhd>/Trim27<Gt(345D11)Cmhd> PMID:22128329
- Trim8 (tripartite motif-containing 8): Trim8<tm1Hbsh>/Trim8<tm1Hbsh> PMID:28747347
- Trpv1 (transient receptor potential cation channel, subfamily V, member 1): Trpv1<tm1Jul>/Trpv1<tm1Jul> PMID:19794112
- Uaca (uveal autoantigen with coiled-coil domains and ankyrin repeats): Uaca<tm1Kiy>/Uaca<tm1Kiy> PMID:19637241
- Unc93b1 (unc-93 homolog B1, TLR signaling regulator): Unc93b1<tm1.1Kmiy>/Unc93b1<tm1.1Kmiy> PMID:21683627
- Usp13 (ubiquitin specific peptidase 13 (isopeptidase T-3)): Usp13<em1Nmw>/Usp13<em1Nmw> PMID:31204278
- Wdr41 (WD repeat domain 41): Wdr41<m2Btlr>/Wdr41<m2Btlr> PMID:30442666; Wdr41<m1Btlr>/Wdr41<m1Btlr> PMID:30442666
- Zc3h12a (zinc finger CCCH type containing 12A): Zc3h12a<tm1Fum>/Zc3h12a<tm1Fum> PMID:21115689
